GOBP_L_LYSINE_CATABOLIC_PROCESS
Homo sapiens, MSigDB 2026.2.Hs, GO biological process

L-lysine catabolic process

Exact source: GO:0019477

Members (11):
- GCDH (glutaryl-CoA dehydrogenase)
- SLC25A21 (solute carrier family 25 member 21)
- DHTKD1 (dehydrogenase E1 and transketolase domain containing 1)
- AASS (aminoadipate-semialdehyde synthase)
- DLD (dihydrolipoamide dehydrogenase)
- AADAT (aminoadipate aminotransferase)
- HYKK (hydroxylysine kinase)
- PIPOX (pipecolic acid and sarcosine oxidase)
- ALDH7A1 (aldehyde dehydrogenase 7 family member A1)
- ECHS1 (enoyl-CoA hydratase, short chain 1)
- CRYM (crystallin mu)
